# duodenum adenocarcinoma

Organism: Homo sapiens
Source: Harmonizome dataset DISEASES Text-mining Gene-Disease Association Evidence Scores
Set type: disease
Association: gene-disease associations from automated text-mining of biomedical literature
Measurement: association by text-mining

A duodenum cancer that derives_from epithelial cells of glandular origin. (Human Disease Ontology, DOID_10816)

Genes (38):
MIR192, MIR217, MCRIP2, RAD17, OCM2, PHF12, OCM, KRT7, EFNA5, RFC2, LRBA, KRT20, PMS2, CDX2, DACH1, KRAS, TGFBR2, AXIN2, MLH1, ZEB2, MUTYH, HRAS, MMUT, TCF3, FSCN1,
NRAS, SOX9, NEUROD1, MSH2, KIT, MIB1, TFPI, BECN1, MUC2, TP53, MSH6, ZNF135, CREB1
